Organism: Homo sapiens
Source: miEAA, GO Annotations indirect mature

microRNAs (183):
hsa-miR-6504-3p, hsa-miR-4252, hsa-miR-3941, hsa-miR-4478, hsa-miR-4695-5p, hsa-miR-4435, hsa-miR-6849-3p, hsa-miR-6790-3p, hsa-miR-6895-3p, hsa-miR-4722-5p, hsa-miR-3689c, hsa-miR-4254, hsa-miR-6832-3p, hsa-miR-652-3p, hsa-miR-8080, hsa-miR-6833-3p, hsa-miR-665, hsa-miR-765, hsa-miR-526b-5p, hsa-miR-4635, hsa-miR-34b-3p, hsa-miR-378i, hsa-miR-211-5p, hsa-miR-6500-3p, hsa-miR-6766-3p,
hsa-miR-548c-3p, hsa-miR-6894-3p, hsa-miR-143-5p, hsa-miR-3938, hsa-miR-1827, hsa-miR-378e, hsa-miR-6788-5p, hsa-miR-7158-3p, hsa-miR-6779-5p, hsa-miR-4743-3p, hsa-miR-4786-3p, hsa-miR-371a-5p, hsa-miR-1248, hsa-miR-4672, hsa-miR-378b, hsa-miR-4680-3p, hsa-miR-4768-3p, hsa-miR-6873-3p, hsa-miR-378h, hsa-miR-4665-3p, hsa-miR-7107-5p, hsa-miR-3679-3p, hsa-miR-6891-5p, hsa-miR-766-5p, hsa-miR-3682-3p,
hsa-miR-3614-5p, hsa-miR-4768-5p, hsa-miR-524-5p, hsa-miR-485-5p, hsa-miR-329-3p, hsa-miR-8079, hsa-miR-6749-3p, hsa-miR-4438, hsa-miR-3173-3p, hsa-miR-660-3p, hsa-miR-378a-3p, hsa-miR-26b-3p, hsa-miR-603, hsa-miR-197-3p, hsa-miR-578, hsa-miR-4452, hsa-miR-4652-3p, hsa-miR-6740-5p, hsa-miR-3690, hsa-miR-4433a-3p, hsa-miR-6780a-5p, hsa-miR-623, hsa-miR-483-5p, hsa-miR-216b-3p, hsa-miR-378c,
hsa-miR-6513-3p, hsa-miR-1911-3p, hsa-let-7c-5p, hsa-miR-335-5p, hsa-miR-6821-3p, hsa-miR-3689a-3p, hsa-miR-1234-3p, hsa-miR-7160-5p, hsa-miR-512-5p, hsa-miR-580-5p, hsa-miR-1279, hsa-miR-3650, hsa-miR-4649-3p, hsa-miR-1272, hsa-let-7b-5p, hsa-miR-588, hsa-miR-3124-3p, hsa-miR-223-3p, hsa-miR-935, hsa-miR-378d, hsa-miR-422a, hsa-miR-500b-3p, hsa-miR-5586-3p, hsa-miR-4701-5p, hsa-miR-627-3p,
hsa-miR-510-5p, hsa-miR-6809-3p, hsa-miR-548s, hsa-miR-7-5p, hsa-miR-7156-5p, hsa-miR-429, hsa-miR-7109-3p, hsa-miR-5585-3p, hsa-miR-7110-3p, hsa-miR-616-5p, hsa-miR-7151-3p, hsa-miR-1237-3p, hsa-miR-5690, hsa-miR-372-5p, hsa-miR-6740-3p, hsa-miR-6758-3p, hsa-miR-4279, hsa-miR-200b-3p, hsa-miR-95-5p, hsa-miR-26b-5p, hsa-miR-3163, hsa-miR-1226-3p, hsa-miR-5006-3p, hsa-miR-466, hsa-miR-4697-3p,
hsa-miR-3120-5p, hsa-let-7d-5p, hsa-miR-6729-3p, hsa-miR-30c-2-3p, hsa-miR-599, hsa-miR-6868-3p, hsa-miR-3663-5p, hsa-miR-3615, hsa-miR-378f, hsa-miR-6893-5p, hsa-miR-3689b-3p, hsa-miR-6499-3p, hsa-miR-6832-5p, hsa-miR-3664-3p, hsa-miR-203b-3p, hsa-miR-362-3p, hsa-miR-3140-5p, hsa-miR-3929, hsa-miR-6888-3p, hsa-miR-371b-5p, hsa-miR-3187-3p, hsa-miR-1303, hsa-miR-4755-5p, hsa-miR-200c-3p, hsa-miR-373-5p,
hsa-miR-6848-3p, hsa-miR-205-3p, hsa-miR-6808-5p, hsa-miR-30b-3p, hsa-miR-8485, hsa-miR-4273, hsa-miR-6845-3p, hsa-miR-2117, hsa-miR-6131, hsa-miR-378a-5p, hsa-miR-92b-5p, hsa-miR-940, hsa-miR-1245a, hsa-miR-3182, hsa-miR-224-5p, hsa-miR-640, hsa-miR-7108-3p, hsa-miR-5193, hsa-miR-6884-5p, hsa-miR-204-5p, hsa-miR-520d-5p, hsa-miR-193b-5p, hsa-miR-887-5p, hsa-miR-4258, hsa-miR-6843-3p,
hsa-miR-6817-3p, hsa-miR-4755-3p, hsa-miR-3161, hsa-miR-1273h-5p, hsa-miR-30c-1-3p, hsa-miR-2114-3p, hsa-miR-6514-3p, hsa-miR-6807-5p

microRNA set: neurotransmitter receptor internalization (GO:0099590)
